Organism: Homo sapiens
Source: Harmonizome dataset InterPro Predicted Protein Domain Annotations
Set type: protein domain
Association: protein-protein domain associations by sequence similarity to domain signatures
Measurement: association by computational motif search

Genes (18):
ACBD3 FYCO1 SEC14L1 SEC14L2 SEC14L3 SEC14L4 SEC14L5 SEC14L6 TMED1 TMED10 TMED2 TMED3 TMED4 TMED5 TMED6 TMED7-TICAM2 TMED8 TMED9

Gene list: GOLD
Link: https://www.ebi.ac.uk/interpro/entry/IPR009038
